Compound: Ribociclib
Species: Homo sapiens
Database: Probes & Drugs

Targets (16):
- CAMK2D (calcium/calmodulin dependent protein kinase II delta): biochemical pActivity 6.53
- CAMK2G (calcium/calmodulin dependent protein kinase II gamma): biochemical pActivity 6.61
- CCNA2 (cyclin A2): biochemical pActivity 4.12
- CCND1 (cyclin D1): biochemical pActivity 7.71; cellular pActivity 7.22
- CCND3 (cyclin D3): biochemical pActivity 7.28
- CCNT1 (cyclin T1): biochemical pActivity 6.71; cellular pActivity 6.06
- CDK16 (cyclin dependent kinase 16): biochemical pActivity 5.42
- CDK2 (cyclin dependent kinase 2): biochemical pActivity 4.12
- CDK4 (cyclin dependent kinase 4): inhibitor, antagonist; biochemical pActivity 8.0; cellular pActivity 6.56; drug target
- CDK6 (cyclin dependent kinase 6): biochemical pActivity 7.28
- CDK9 (cyclin dependent kinase 9): biochemical pActivity 6.71; cellular pActivity 6.06
- FECH (ferrochelatase): biochemical pActivity 4.91
- GAK (cyclin G associated kinase): biochemical pActivity 6.18
- MAP3K1 (mitogen-activated protein kinase kinase kinase 1): biochemical pActivity 4.9
- PRKD2 (protein kinase D2): biochemical pActivity 4.6
- SIK2 (salt inducible kinase 2): biochemical pActivity 5.6
